Organism: Homo sapiens
Source: Enrichr library Rummagene kinases
Set type: gene sets mined from supplementary tables of open-access papers
Resource: https://rummagene.com/

Genes (41):
- ADARB2 (adenosine deaminase RNA specific B2 (inactive))
- APC2 (APC regulator of Wnt signaling pathway 2)
- C7 (complement C7)
- CDKL4 (cyclin dependent kinase like 4)
- CHIC1 (cysteine rich hydrophobic domain 1)
- COL12A1 (collagen type XII alpha 1 chain)
- ESRRG (estrogen related receptor gamma)
- GRB2 (growth factor receptor bound protein 2)
- HOMER2 (homer scaffold protein 2)
- ICA1 (islet cell autoantigen 1)
- IQUB (IQ motif and ubiquitin domain containing)
- KIAA1217 (KIAA1217)
- LIN7C (lin-7 cell polarity scaffold C)
- LMX1A (LIM homeobox transcription factor 1 alpha)
- MPZL2 (myelin protein zero like 2)
- MTRR (5-methyltetrahydrofolate-homocysteine methyltransferase reductase)
- NEDD1 (NEDD1 gamma-tubulin ring complex targeting factor)
- OLA1 (Obg like ATPase 1)
- OR4C46 (olfactory receptor family 4 subfamily C member 46)
- PCDHGA1 (protocadherin gamma subfamily A, 1)
- PDK4 (pyruvate dehydrogenase kinase 4)
- PGLYRP1 (peptidoglycan recognition protein 1)
- PML (PML nuclear body scaffold)
- POLH (DNA polymerase eta)
- PPHLN1 (periphilin 1)
- PQBP1 (polyglutamine binding protein 1)
- PSMA8 (proteasome 20S subunit alpha 8)
- PUS10 (pseudouridine synthase 10)
- RNF207 (ring finger protein 207)
- RNF212 (ring finger protein 212)
- SENP5 (SUMO specific peptidase 5)
- SHANK3 (SH3 and multiple ankyrin repeat domains 3)
- TAX1BP1 (Tax1 binding protein 1)
- TMEM132D (transmembrane protein 132D)
- TMEM184C (transmembrane protein 184C)
- TNNT3 (troponin T3, fast skeletal type)
- TRAPPC9 (trafficking protein particle complex subunit 9)
- TYRO3 (TYRO3 protein tyrosine kinase)
- UBE2D3 (ubiquitin conjugating enzyme E2 D3)
- YTHDF3 (YTH N6-methyladenosine RNA binding protein F3)
- ZSWIM4 (zinc finger SWIM-type containing 4)

Gene list: PMC7299312-pgen.1008601.s017.xlsx-Endo IV DM DE association-Unnamed 5 DMPK
Study: PMC7299312
